Set: PLCH1-AS2
Species: Homo sapiens
Database: Enrichr library lncHUB lncRNA Co-Expression
Set type: genes whose expression correlates most with the named gene across public RNA-seq samples
Resource: https://amp.pharm.mssm.edu/lnchub/

Genes (100):
- ABCC10 (ATP binding cassette subfamily C member 10)
- ABCC5 (ATP binding cassette subfamily C member 5)
- ACAP2 (ArfGAP with coiled-coil, ankyrin repeat and PH domains 2)
- ACTL6A (actin like 6A)
- ADAM17 (ADAM metallopeptidase domain 17)
- AHR (aryl hydrocarbon receptor)
- ALG3 (ALG3 alpha-1,3- mannosyltransferase)
- AMMECR1L (AMMECR1 like)
- ATR (ATR checkpoint kinase)
- BRD1 (bromodomain containing 1)
- C10orf90 (chromosome 10 open reading frame 90)
- C21orf91 (chromosome 21 open reading frame 91)
- C5orf22 (chromosome 5 open reading frame 22)
- CCDC43 (coiled-coil domain containing 43)
- CDK2 (cyclin dependent kinase 2)
- CDYL (chromodomain Y like)
- CNGB3 (cyclic nucleotide gated channel subunit beta 3)
- CNOT11 (CCR4-NOT transcription complex subunit 11)
- DHX36 (DEAH-box helicase 36)
- DIPK2A (divergent protein kinase domain 2A)
- DNAJA4 (DnaJ heat shock protein family (Hsp40) member A4)
- DROSHA (drosha ribonuclease III)
- DVL3 (dishevelled segment polarity protein 3)
- ECT2 (epithelial cell transforming 2)
- EIF4G1 (eukaryotic translation initiation factor 4 gamma 1)
- ENTHD1 (ENTH domain containing 1)
- ETV6 (ETS variant transcription factor 6)
- FARP2 (FERM, ARH/RhoGEF and pleckstrin domain protein 2)
- FIGNL1 (fidgetin like 1)
- FMN1 (formin 1)
- GJB7 (gap junction protein beta 7)
- GMPS (guanosine monophosphate synthase)
- GPR161 (G protein-coupled receptor 161)
- GTSE1 (G2 and S-phase expressed 1)
- HPS4 (HPS4 biogenesis of lysosomal organelles complex 3 subunit 2)
- IGSF3 (immunoglobulin superfamily member 3)
- IL12RB2 (interleukin 12 receptor subunit beta 2)
- INCENP (inner centromere protein)
- JOSD1 (Josephin domain containing 1)
- KIF23 (kinesin family member 23)
- KPNA4 (karyopherin subunit alpha 4)
- LHX4 (LIM homeobox 4)
- LMLN (leishmanolysin like peptidase)
- LRCH3 (leucine rich repeats and calponin homology domain containing 3)
- LSG1 (large 60S subunit nuclear export GTPase 1)
- MED15 (mediator complex subunit 15)
- MELTF (melanotransferrin)
- MITF (melanocyte inducing transcription factor)
- NAA25 (N-alpha-acetyltransferase 25, NatB auxiliary subunit)
- NOM1 (nucleolar protein with MIF4G domain 1)
- NUP50 (nucleoporin 50)
- OPA1 (OPA1 mitochondrial dynamin like GTPase)
- OR2AG2 (olfactory receptor family 2 subfamily AG member 2)
- PIR (pirin)
- PLCH1 (phospholipase C eta 1)
- PLD1 (phospholipase D1)
- PLXNA1 (plexin A1)
- PMEL (premelanosome protein)
- POGK (pogo transposable element derived with KRAB domain)
- POLQ (DNA polymerase theta)
- POU6F2 (POU class 6 homeobox 2)
- PRKD3 (protein kinase D3)
- PRRC2C (proline rich coiled-coil 2C)
- PSME3 (proteasome activator subunit 3)
- PUS7 (pseudouridine synthase 7)
- QTRT2 (queuine tRNA-ribosyltransferase accessory subunit 2)
- RAP2B (RAP2B, member of RAS oncogene family)
- RASA2 (RAS p21 protein activator 2)
- RNF168 (ring finger protein 168)
- SAMM50 (SAMM50 sorting and assembly machinery component)
- SCYL2 (SCY1 like pseudokinase 2)
- SENP5 (SUMO specific peptidase 5)
- SFT2D2 (SFT2 domain containing 2)
- SLC35G1 (solute carrier family 35 member G1)
- SLC45A2 (solute carrier family 45 member 2)
- SLC7A5 (solute carrier family 7 member 5)
- SMURF1 (SMAD specific E3 ubiquitin protein ligase 1)
- SNCA (synuclein alpha)
- SPRTN (SprT-like N-terminal domain)
- TBC1D7 (TBC1 domain family member 7)
- TCF20 (transcription factor 20)
- TDG (thymine DNA glycosylase)
- TET3 (tet methylcytosine dioxygenase 3)
- TLNRD1 (talin rod domain containing 1)
- TMEM117 (transmembrane protein 117)
- TMEM39A (transmembrane protein 39A)
- TP63 (tumor protein p63)
- TRPM1 (transient receptor potential cation channel subfamily M member 1)
- TTLL8 (tubulin tyrosine ligase like 8)
- U2SURP (U2 snRNP associated SURP domain containing)
- UBAP1L (ubiquitin associated protein 1 like)
- USP6NL (USP6 N-terminal like)
- VPS8 (VPS8 subunit of CORVET complex)
- WDR43 (WD repeat domain 43)
- XXYLT1 (xyloside xylosyltransferase 1)
- YEATS2 (YEATS domain containing 2)
- ZBED4 (zinc finger BED-type containing 4)
- ZC3HAV1L (ZC3HAV1 like)
- ZNF280C (zinc finger protein 280C)
- ZNF749 (zinc finger protein 749)
